xanthinuria type I
Homo sapiens, GenCC gene-disease validity submissions

Identifier: MONDO:0010209

Genes (1):
- XDH (xanthine dehydrogenase): moderate (autosomal recessive, Ambry Genetics); strong (autosomal recessive, Labcorp Genetics (formerly Invitae)) PMID:9153281 PMID:10844591; supportive (autosomal recessive, Orphanet) PMID:9153281; strong (autosomal recessive, PanelApp Australia) PMID:32071838
